Organism: Caenorhabditis elegans
Source: WormEnrichr library Anatomy AutoRIF
Set type: genes linked to the term through PubMed papers that mention both

Genes (64):
vab-8, pros-1, vha-5, lin-3, mua-6, cyk-1, pkc-3, unc-73, vit-2, hmit-1.3, lin-12, ncr-1, piga-1, hsp-16.21, nhr-31, egl-15, ifb-1, ceh-6, kri-1, slt-1, klo-2, daf-7, exc-7, ptp-3, che-14,
klf-3, hsp-16.20, aqp-8, unc-53, eor-1, T16G12.1, klo-1, B0280.11, hmit-1.1, cdc-42, unc-71, rdy-2, let-23, let-60, mup-2, exc-5, gck-3, daf-4, eva-1, exl-1, mup-4, mrck-1, pigv-1, inft-2, glt-3,
sax-3, mop-25.2, exc-9, daf-3, dbl-1, erm-1, exc-6, unc-40, hmit-1.2, exc-4, sma-4, sos-1, gck-1, lin-26

Gene set: excretory canal
